ccDL
Caenorhabditis elegans, WormBase anatomy annotations

Postembryonic coelomocyte in hermaphrodite

Identifier: WBbt:0004564
Parent terms: is a coelomocyte; is a hermaphrodite-specific

Genes expressed here (4):
- pnc-1 (nicotinamidase): WBPaper00045161
- lin-12 (lin-12/Notch intracellular domain): WBPaper00002277
- fozi-1 (Formin-homology and zinc finger domains protein 1): WBPaper00028855
- let-381 (Forkhead box protein F): WBPaper00036106

Genes expressed here: enriched, WBPaper00061651 (165):
aakg-5, aexr-2, aldo-2, aman-1, amn-1, ant-1.1, asns-2, atf-4, atp-1, B0393.9, C06A12.3, C07G3.10, C14E2.12, C18A11.1, C25H3.10, C29E4.10, C41G11.1, C55A1.6, C55A6.7, ccg-1, ceh-34, chc-1, clec-145, clec-178, cof-2,
cogc-6, cope-1, cpi-1, cpi-2, crt-1, cubn-1, cup-4, cyp-33C8, dab-1, dap-1, decr-1.1, dig-1, dylt-1, E01G4.3, E02H4.4, eef-1A.1, eef-1B.1, eef-1G, eef-2, enpl-1, erd-2.1, F01G12.18, F07H5.3, F08B12.4, F16B12.1,
F18A11.3, F18C5.10, F19B10.13, F19C6.4, F26B1.1, F28F5.4, F32B5.6, F32D8.14, F32E10.8, F35C12.3, F35E12.10, F38B2.3, F41G4.8, F47B8.8, F56C4.4, F58A3.4, F58B4.6, far-1, far-2, galt-1, gst-24, gst-5, gst-7, H01M10.1, hex-1,
hmg-1.2, hot-5, icl-1, idpa-2, iff-2, inos-1, K02E7.11, K07E3.4, K07F5.15, K08D8.6, kbrl-1, lbp-1, lbp-2, lgc-23, lgc-24, lgc-25, lgc-26, lgc-28, lmp-1, M106.8, mfsd-12, mig-6, mps-2, nbet-1, ND1,
ndk-1, nrfl-1, nurf-1, ola-1, pab-1, pals-34, pck-2, pdi-2, pdi-6, pgph-3, pyk-2, R05G6.10, R06C1.4, rab-5, rpl-12, rpl-17, rpl-23A.1, rpl-27, rpl-7A, rplp-1, rps-16, sec-61.A, sec-62, spcs-1, spcs-3,
spe-48, spi-4, spp-15, srw-12, sym-2, syx-6, T04B8.5, T05E11.9, T19C3.5, T20F10.2, T20F7.5, tag-273, tap-1, tct-1, tmem-258, ttr-1, ttr-18, ttx-7, unc-122, unc-83, W05B10.6, W05H9.3, wdr-37, wrk-1, Y116A8C.3,
Y39B6A.5, Y40A1A.6, Y41E3.8, Y51H7BR.4, Y54F10BM.12, Y61A9LA.7, Y69H2.3, Y73F4A.1, ZC116.1, ZC513.7, ZK380.6, ZK593.3, ZK686.3, ZK84.2, ZK856.5
